Organism: Homo sapiens
Source: Enrichr library Rummagene signatures
Set type: gene sets mined from supplementary tables of open-access papers
Resource: https://rummagene.com/

Labelled down (56):
TRIM49 TRIM43B SEMA4D E2F2 TRIM51 TRIM51G ITK TRIM64 SHOC1 LMO2 COA7 RAB3IL1 DIO2 TRIM49D1 TRIM49B HOXA5 JADE2 RGS18 SLAMF8 COLEC12 AEN EBF1 GPATCH4 PRKCH TRIM77
HOXC6 TSKU TSEN2 IL18RAP FLRT3 HDC SLC12A8 CACNA2D3 PTPN22 TOGARAM2 ZNF689 ICOS TRIM49D2 PLA2G4A SUV39H1 TRIM49C PCDH18 EMILIN2 BATF TMPRSS11D HAVCR2 TRIM64C FRAS1 TRIM43 CCDC102A
TRPM8 KRT80 FGD3 COL16A1 TRIM64B MUC1

Set: PMC5346742-oncotarget-07-79637-s004.xlsx-down-regulated-Gene Symbolsymbol
Study: PMC5346742
